microRNA set: response to leptin (GO:0044321)
Species: Mus musculus
Database: miEAA, GO Annotations indirect mature

microRNAs (39):
- mmu-miR-302a-3p
- mmu-miR-362-3p
- mmu-miR-93-5p
- mmu-miR-22-3p
- mmu-miR-449a-5p
- mmu-miR-29b-3p
- mmu-miR-15a-5p
- mmu-miR-125b-5p
- mmu-miR-20a-5p
- mmu-miR-200a-3p
- mmu-let-7b-5p
- mmu-miR-124-3p
- mmu-miR-16-5p
- mmu-miR-376b-3p
- mmu-miR-7b-5p
- mmu-miR-106a-5p
- mmu-miR-146b-5p
- mmu-miR-9-5p
- mmu-miR-106b-5p
- mmu-miR-129-5p
- mmu-miR-122-5p
- mmu-miR-125a-5p
- mmu-miR-138-5p
- mmu-miR-1897-5p
- mmu-miR-217-5p
- mmu-miR-499-5p
- mmu-miR-195a-5p
- mmu-miR-329-3p
- mmu-miR-17-5p
- mmu-miR-758-3p
- mmu-miR-223-3p
- mmu-miR-34a-5p
- mmu-miR-181a-5p
- mmu-miR-199a-5p
- mmu-miR-204-5p
- mmu-miR-692
- mmu-miR-362-5p
- mmu-miR-208b-3p
- mmu-miR-208a-3p
